Organism: Homo sapiens
Source: MSigDB 2026.2.Hs, GO biological process

Members (114):
BARD1, USP17L2, FERMT1, SRRM3, DRD4, EPHA5, GNAZ, DPH3, CHP1, PSMD9, ITGB1BP1, RAB11FIP3, MIR93, PIM3, FAM3D, MIR30C1, OS9, ERP29, PDE1C, SUMO1, ADRA2C, CSK, DERL3, PRKN, IRS1,
INHBB, CHGA, MIDN, BMP8A, SIRT6, INS, MIR19A, RANGAP1, PDE8B, HMGCR, NR1H3, DERL2, CD36, MIR766, HADH, UCP2, RAB23, IDH2, SP100, YOD1, CYP51A1, INPP5K, SVIP, UBE2G2, DMTN,
IL12B, MIR128-1, YWHAB, NFKBIA, RAB11FIP1, CORO2B, RHBDF2, MIR19B1, UBE2J1, MDFIC, ERLEC1, RAB11FIP5, PKDCC, SNX3, TERF1, MIR199A1, IL1B, MIR148A, SNX12, SERGEF, APOE, ADTRP, ANXA13, UBAC2, CCN3,
RHBDF1, SYT4, IL12A, LYPLA1, NMU, KCNE1, REST, RSC1A1, MTNR1B, ALDH7A1, YWHAE, F2R, APOD, ABCC8, FRMD4A, FAM76B, MIR146A, PARK7, UFM1, KLF7, PPM1F, SIRT4, KCNJ11, NPFF, DRD2,
CABP1, LYPLAL1, RSAD2, ADRA2A, CD200, OPRM1, JAGN1, MIR29B1, SUFU, GDI1, GNAO1, FOXO1, DRD3, KCNB1

Set: GOBP_NEGATIVE_REGULATION_OF_ESTABLISHMENT_OF_PROTEIN_LOCALIZATION
negative regulation of establishment of protein localization
Exact source: GO:1904950
